Set: GOBP_GANGLION_DEVELOPMENT
Species: Mus musculus
Database: MSigDB 2026.2.Mm, GO biological process
Description: ganglion development
Exact source: GO:0061548

Members (17):
- Ascl1 (achaete-scute family bHLH transcription factor 1)
- Ctnnb1 (catenin beta 1)
- Dicer1 (dicer 1, ribonuclease type III)
- Fzd3 (frizzled class receptor 3)
- Insm1 (insulinoma-associated 1)
- Mllt11 (myeloid/lymphoid or mixed-lineage leukemia; translocated to, 11)
- Nrp1 (neuropilin 1)
- Nrp2 (neuropilin 2)
- Phox2b (paired-like homeobox 2b)
- Pou4f2 (POU domain, class 4, transcription factor 2)
- Sema3a (sema domain, immunoglobulin domain (Ig), short basic domain, secreted, (semaphorin) 3A)
- Sema3f (sema domain, immunoglobulin domain (Ig), short basic domain, secreted, (semaphorin) 3F)
- Six1 (sine oculis-related homeobox 1)
- Six4 (sine oculis-related homeobox 4)
- Tubb3 (tubulin, beta 3 class III)
- Tulp3 (TUB like protein 3)
- Unc5c (unc-5 netrin receptor C)
